# Tendon rupture

Organism: Homo sapiens
Source: Human Phenotype Ontology gene annotations

Breakage (tear) of a tendon.

Genes with this phenotype in their diseases (7):
- COL1A2 (collagen type I alpha 2 chain): Cardiac-valvular Ehlers-Danlos syndrome (ORPHA:230851, occasional)
- COL3A1 (collagen type III alpha 1 chain): Vascular Ehlers-Danlos syndrome (ORPHA:286, occasional)
- EMILIN1 (elastin microfibril interfacer 1): neuronopathy, distal hereditary motor, autosomal dominant 10 (OMIM:620080, 1/3)
- HGD (homogentisate 1,2-dioxygenase): Alkaptonuria (ORPHA:56, frequent)
- IFIH1 (interferon induced with helicase C domain 1): Singleton-Merten syndrome 1 (OMIM:182250)
- THBS2 (thrombospondin 2): Ehlers-Danlos syndrome, classic-like, 3 (OMIM:620865, 3/3)
- TTR (transthyretin): ATTRV122I amyloidosis (ORPHA:85451, occasional)

Identifier: HP:0100550
Synonyms: Rupture of tendons; Ruptured tendon; Tendon/muscle rupture
Parent terms: is a Abnormal tendon morphology
